microRNA set: GUUCUCA
Species: Mus musculus
Database: miEAA, miRBase Seed family mature

microRNAs (1):
- mmu-miR-3067-5p
